Gene set: MP:0005300 abnormal corneal stroma morphology
Species: Mus musculus
Database: Enrichr library MGI Mammalian Phenotype 2017
Set type: genes associated with a phenotype

Genes (23):
Plg, Pax6, Psap, Pxdn, Lum, Pltp, Kat14, Lgr4, Slc4a11, Bmal1, Man2b1, Mcph1, Chst5, Tgfb2, Kera, Dpt, Grip1, Chuk, Lmx1b, Rxra, Ctnnb1, Zeb1, Spns2
